# juvenile amyotrophic lateral sclerosis type 27

Organism: Xenopus laevis
Source: Alliance of Genome Resources disease annotations
Evidence codes: IEA electronic annotation

An amyotrophic lateral sclerosis that is characterized by early childhood-onset lower extremity spasticity manifesting as toe walking and gait abnormalities, followed by progressive lower motor neuron-mediated weakness without sensory signs or symptoms and that has material basis in heterozygous mutation in the SPTLC1 gene on chromosome 9q22.

Associated genes (1):
- sptlc1.L (serine palmitoyltransferase, long chain base subunit 1 L homeolog): implicated via orthology, IEA based on SPTLC1 (Hsa)

Identifier: DOID:0081381
Synonyms: ALS27; AMYOTROPHIC LATERAL SCLEROSIS 27, JUVENILE; amyotrophic lateral sclerosis type 27
Parent terms: is a autosomal dominant disease; is a Juvenile Amyotrophic Lateral Sclerosis
